GO term: supramolecular fiber
Species: Gallus gallus
Database: Gene Ontology annotations
Description: A polymer consisting of an indefinite number of protein or protein complex subunits that have polymerised to form a fiber-shaped structure.
Identifier: GO:0099512
Parent terms: is a supramolecular polymer
Child terms with annotated genes: microfibril (17); myosin filament (15); contractile muscle fiber (161); elastic fiber (21); cytoophidium (2); collagen beaded filament (2); polymeric cytoskeletal fiber (469)
Aspect: cellular component
Further genes annotated only to more specific terms: 635
Evidence codes: IDA direct assay; IEA electronic annotation; IMP mutant phenotype

Genes annotated directly (7):
- DES (desmin): located in, IEA
- CDH13 (cadherin 13): located in, IDA (part of somite; part of sclerotome; part of myotome) PMID:1707785
- COL16A1 (collagen type XVI alpha 1 chain): located in, IEA
- A0A8V0YZ16: located in, IEA
- OVOB (ovomucin subunit beta): located in, IDA PMID:2327958
- FN1 (fibronectin 1): located in, IDA (part of presomitic mesoderm; part of somite) PMID:19829711; IDA (part of mesoderm; part of endoderm; part of anterior intestinal portal) PMID:3956867; IDA (part of somite) PMID:6998561; IDA (part of epiblast (generic); part of ventral trunk; part of dorsal trunk) PMID:7014292
- CATHB1 (cathelicidin B1): located in, IMP (adjacent to basolateral part of cell; part of lymphoid follicle; part of M cell of gut; part of bursa of Fabricius) PMID:17827276
